Organism: Rattus norvegicus
Source: Rat Genome Database disease ontology annotations
Evidence codes: ISO sequence orthology

Genes annotated directly (1):
- Ift43 (intraflagellar transport 43): ISO from OMIM; ISO from ClinVar PMID:16199547

Disease: short-rib thoracic dysplasia 18 with polydactyly
An asphyxiating thoracic dystrophy that has material basis in homozygous mutation in the IFT43 gene on chromosome 14q24.
Identifier: DOID:0080293
Synonyms: SRTD18
Parent terms: is a asphyxiating thoracic dystrophy; is a autosomal recessive disease
